Organism: Homo sapiens
Source: Harmonizome dataset CCLE Cell Line Gene Mutation Profiles
Set type: cell line
Association: gene-cell line associations by mutation of gene in cell line
Measurement: gene mutation by hybrid capture sequencing

Genes (63):
- GRIA3 (glutamate ionotropic receptor AMPA type subunit 3)
- GUCY2C (guanylate cyclase 2C)
- ITPR2 (inositol 1,4,5-trisphosphate receptor type 2)
- CSF1R (colony stimulating factor 1 receptor)
- FGFR3 (fibroblast growth factor receptor 3)
- LZTR1 (leucine zipper like post translational regulator 1)
- NR3C1 (nuclear receptor subfamily 3 group C member 1)
- KTN1 (kinectin 1)
- MAP3K1 (mitogen-activated protein kinase kinase kinase 1)
- TLK1 (tousled like kinase 1)
- ACACA (acetyl-CoA carboxylase alpha)
- SMAD7 (SMAD family member 7)
- TG (thyroglobulin)
- ETV1 (ETS variant transcription factor 1)
- LRP2 (LDL receptor related protein 2)
- PIK3C2G (phosphatidylinositol-4-phosphate 3-kinase catalytic subunit type 2 gamma)
- ILK (integrin linked kinase)
- PMS1 (PMS1 homolog 1, mismatch repair system component)
- DDR2 (discoidin domain receptor tyrosine kinase 2)
- SORL1 (sortilin related receptor 1)
- MAML3 (mastermind like transcriptional coactivator 3)
- NPM1 (nucleophosmin 1)
- HIP1 (huntingtin interacting protein 1)
- MAPK14 (mitogen-activated protein kinase 14)
- CHD8 (chromodomain helicase DNA binding protein 8)
- AAK1 (AP2 associated kinase 1)
- CDK11B (cyclin dependent kinase 11B)
- FN1 (fibronectin 1)
- FMN2 (formin 2)
- SRMS (src-related kinase lacking C-terminal regulatory tyrosine and N-terminal myristylation sites)
- DKK1 (dickkopf Wnt signaling pathway inhibitor 1)
- VEGFC (vascular endothelial growth factor C)
- NPR1 (natriuretic peptide receptor 1)
- NCAM1 (neural cell adhesion molecule 1)
- RPS6KL1 (ribosomal protein S6 kinase like 1)
- HNF1A (HNF1 homeobox A)
- FLI1 (Fli-1 proto-oncogene, ETS transcription factor)
- ALPK2 (alpha kinase 2)
- CREB3L2 (cAMP responsive element binding protein 3 like 2)
- COQ8A (coenzyme Q8A)
- BCR (BCR activator of RhoGEF and GTPase)
- CARD14 (caspase recruitment domain family member 14)
- NR1H2 (nuclear receptor subfamily 1 group H member 2)
- TTN (titin)
- CEP43 (centrosomal protein 43)
- CLTCL1 (clathrin heavy chain like 1)
- PCDH15 (protocadherin related 15)
- PAX3 (paired box 3)
- CD40 (CD40 molecule)
- HSP90AB1 (heat shock protein 90 alpha family class B member 1)
- SLC29A1 (solute carrier family 29 member 1 (Augustine blood group))
- MAP3K14 (mitogen-activated protein kinase kinase kinase 14)
- AKAP12 (A-kinase anchoring protein 12)
- RIF1 (replication timing regulatory factor 1)
- KLK7 (kallikrein related peptidase 7)
- ADAM28 (ADAM metallopeptidase domain 28)
- RASGRF1 (Ras protein specific guanine nucleotide releasing factor 1)
- HSP90B1 (heat shock protein 90 beta family member 1)
- STK31 (serine/threonine kinase 31)
- ABCA3 (ATP binding cassette subfamily A member 3)
- PDE4DIP (phosphodiesterase 4D interacting protein)
- PRKDC (protein kinase, DNA-activated, catalytic subunit)
- CHD1 (chromodomain helicase DNA binding protein 1)

Gene set: HS229T
disease: bronchogenic adenocarcinoma (Cell Line Ontology, CLO_0003898)
